Organism: Homo sapiens
Source: miEAA, miRWalk GO mature

microRNAs (12):
hsa-miR-1-3p, hsa-miR-124-3p, hsa-miR-15b-5p, hsa-miR-181a-5p, hsa-miR-193b-3p, hsa-miR-210-3p, hsa-miR-22-3p, hsa-miR-25-3p, hsa-miR-30a-5p, hsa-miR-378a-3p, hsa-miR-877-5p, hsa-miR-92a-3p

microRNA set: GO0007412 axon target recognition
